# CLN3

Organism: Homo sapiens
Source: miEAA, NPInter mature

microRNAs (4):
hsa-miR-139-3p, hsa-miR-3139, hsa-miR-487b-3p, hsa-miR-877-3p
